Organism: Homo sapiens
Source: Probes & Drugs

Targets (12):
- SERPINE1 (serpin family E member 1): inhibitor
- PTGS2 (prostaglandin-endoperoxide synthase 2): biochemical pActivity 4.64
- PDE4D (phosphodiesterase 4D): biochemical pActivity 5.85
- ADRB3 (adrenoceptor beta 3): biochemical pActivity 4.78
- PTGS1 (prostaglandin-endoperoxide synthase 1): biochemical pActivity 4.78
- PDE4A (phosphodiesterase 4A): biochemical pActivity 4.65
- PDE3A (phosphodiesterase 3A): biochemical pActivity 5.41
- RXFP1 (relaxin family peptide receptor 1): biochemical pActivity 6.8
- CYP1A2 (cytochrome P450 family 1 subfamily A member 2): biochemical pActivity 4.4
- CYP2D6 (cytochrome P450 family 2 subfamily D member 6 (gene/pseudogene)): biochemical pActivity 5.3
- NPSR1 (neuropeptide S receptor 1): biochemical pActivity 6.55
- HTR1A (5-hydroxytryptamine receptor 1A): cellular pActivity 4.44

Compound: bucladesine
